Hypoplastic olfactory lobes
Homo sapiens, Human Phenotype Ontology gene annotations

Identifier: HP:0006894
Parent terms: is a Aplasia/Hypoplasia involving the central nervous system; is a Abnormal olfactory lobe morphology

Genes with this phenotype in their diseases (1):
- PEX1 (peroxisomal biogenesis factor 1): peroxisome biogenesis disorder 1A (Zellweger) (OMIM:214100)
